Organism: Canis lupus familiaris
Source: Gene Ontology annotations
Aspect: biological process
Evidence codes: IEA electronic annotation; ISS sequence or structural similarity

Genes annotated directly (1):
- VWF (von Willebrand factor): involved in, IEA; ISS

Further genes annotated to more specific terms (66):
ANGPTL3 BLOC1S4 ENTPD1 ADRA2A IL10RB F2R F2 ADRA2B FN1 FGB RASA3 F2RL2 F8 AXL F7 MPIG6B ANGPT1 F10 ANGPTL4 ANGPT2 TFPI2 ANGPTL6 UBASH3B P2RY8 ANGPTL1
GP9 HGFAC GATA1 F2RL3 ANGPTL2 FGL2 SLC6A4 FGA CD40LG BLOC1S3 F3 F5 F12 P2RY12 F13A1 F9 FERMT3 PEAR1 FGL1 ANGPTL7 ADRA2C P2RY1 TYRO3 THBD APOH
F13B CTSG RAP2B STXBP3 F2RL1 PROC SERPIND1 FIBP ANGPT4 THBS1 VKORC1 PDGFRA FGG TUBB1 ITGB3 FBLN1

GO term: hemostasis
The stopping of bleeding (loss of body fluid) or the arrest of the circulation to an organ or part.
Identifier: GO:0007599
Parent terms: is a regulation of body fluid levels
Child terms with annotated genes: blood coagulation (67)
